# MDST8

Organism: Homo sapiens
Source: Enrichr library DepMap WG CRISPR Screens Broad CellLines 2019
Set type: genes whose CRISPR knockout reduces the fitness of a cancer cell line
Resource: https://depmap.org/

Genes (402):
AAAS, ABCB10, ACACA, ACD, ACLY, ACSL3, ACTR3, AIP, AKIRIN1, ALDH3B2, ALDOC, ALG12, AMY2A, APC, ARF6, ARHGAP1, ARHGAP9, ARHGDIA, ARHGEF5, ARHGEF7, ARID1A, ARMC5, ARPC2, ARPC5, ASCL5,
ASNS, ATG2A, ATG4B, ATP5MC1, ATP5PB, ATP5PO, ATXN7L3, BHLHA15, BIN1, BLTP2, BOLA2, BRAF, BRAT1, BRIP1, BRMS1, BTF3, C3orf38, C8orf33, CAMLG, CAND1, CARS2, CASC3, CCDC137, CCDC78, CCDC85B,
CCNC, CCP110, CDC25B, CDK2AP2, CDK4, CDX2, CENPF, CEP135, CEP152, CEP97, CERS2, CFAP410, CHP1, CHTF18, CIRSR, CLCC1, CMIP, COA5, COA6, COG6, COIL, COQ5, COQ7, COX19, COX4I1,
COXFA4, CPNE6, CRAMP1, CS, CTAGE1, CTAGE9, CTBP2, CTNNB1, CTU1, CWF19L1, CYLD, CYP27B1, DCPS, DDN, DERL2, DHX35, DLG5, DLGAP5, DNM1, DOCK4, DPH2, DPPA5, EAF1, EAPP, EHMT1,
ELMO2, ELOA, ENSA, ERCC4, EXOC2, FABP5, FADS2, FAF1, FANCA, FANCD2, FANCF, FASN, FBN3, FBXO3, FBXW11, FKBP4, FMO1, FOSL1, FOXK1, FOXM1, FOXRED1, FRG1, FSAF1, FSCN1, FTH1,
FZR1, GATAD2A, GDI2, GNB2, GOLGA6L10, GOLGA6L6, GOLGA8N, GPATCH1, GPHRA, GPI, GRK2, GTF2IRD2, GTPBP10, GZMH, H1-3, H2BC15, H2BC21, H2BC3, H3C11, H4C12, HAX1, HEATR3, HES6, HNRNPF, HRAS,
HS6ST1, HSPA1B, ICMT, IGF1R, IGSF3, IHO1, IMPDH1, INO80B, INTS12, IQCC, IRS1, IRS2, JDP2, JHY, JUN, KBTBD2, KCNJ12, KIF18B, KIF20B, KIF2A, KIF2C, KLF7, KNG1, KNTC1, KRT6A,
KRTAP10-9, KRTAP4-3, LCN6, LIMS1, LIN37, LIN52, LMNA, LRWD1, LSM14A, LTBP3, MAD2L1BP, MAF1, MAP2K7, MAP3K11, MAPK1, MAPRE1, MBD6, MDC1, MDM2, MED23, MED24, MEMO1, MEN1, METTL15, MRM2,
MRPL23, MRPL24, MRPL44, MRPL51, MRPS2, MRPS28, MRPS30, MSL1, MTG1, MTSS1, MUC20, MYB, MYG1, MZF1, NAA40, NAGLU, NAPRT, NCOA4, NCOA5, NDUFA5, NDUFAF1, NDUFAF4, NDUFAF6, NDUFAF7, NDUFB2,
NDUFB3, NDUFB7, NDUFB9, NDUFS1, NDUFS3, NDUFS7, NDUFS8, NDUFV2, NEMF, NFATC2IP, NIPBL, NKX2-5, NME6, NPAS4, NPIPA5, NR2F2, NSMCE4A, NSUN4, NUBPL, NUDCD2, OGA, OGFOD1, OPA1, OR2A1, OR3A3,
OR5K3, OR6C6, OXSM, P3H4, PACS1, PAK1, PAK2, PARN, PBLD, PCNX3, PDCD2L, PDCD6IP, PDCL, PDS5A, PFDN4, PGPEP1, PHF23, PI4KB, PLEKHJ1, PLEKHM1, PLEKHN1, POC1A, POC1B, POLE3, POLE4,
POLR1G, POM121C, PPME1, PPP1R3E, PPP2R2A, PRKAR1A, PRKAR2A, PSME2, PSME3, PSPC1, PTCD1, PTMA, PUS1, PYGM, PYURF, RAB22A, RAB35, RAB5C, RAB7A, RAD1, RALGPS1, RANBP1, RANBP3, RAP2A, RASA4,
RBM12B, RBM4, RBPJ, RBSN, RC3H1, RFFL, RHBDL1, RHEB, RHOG, RNF181, RPL26L1, RPL35A, RPS26, RPUSD3, RPUSD4, RSPH10B2, RTN2, SAMD4B, SAP130, SECISBP2L, SERF2, SGO2, SLC16A5, SLC22A25, SLC2A1,
SLC30A9, SLX1A, SLX9, SMARCA5, SMG8, SMUG1, SMURF1, SNRPB2, SOX10, SP2, SPAG5, SPG21, SPRING1, SPTSSA, SREBF1, SREBF2, SREK1, SSB, STN1, SYNCRIP, SYT15, SYT7, TAF13, TAF6L, TEAD4,
TECR, TEFM, TEKT2, TEX29, TFAP4, TFB1M, THUMPD1, TIGD1, TIMM17A, TIPRL, TM9SF2, TMCO6, TMEM240, TMT1A, TOMM70, TPM4, TRIM37, TRIM50, TRIP13, TRIT1, TRMT10C, TSC22D2, TSSK4, TUBB4B, TUBD1,
TVP23C, UBE2C, UBE2G2, UBE2Q1, UCHL5, USP17L12, USP17L5, UTP6, UVRAG, VAPA, VCPIP1, VKORC1L1, WARS2, WDR83, YAP1, ZBTB7A, ZFP36L1, ZNF169, ZNF24, ZNF335, ZNF511, ZNF593, ZNF606, ZNF629, ZNF696,
ZNF789, ZNHIT1
